HSFX1 (heat shock transcription factor family, X-linked 1)
Homo sapiens, ChEA3 tissue library, osteoblast

Content: genes co-expressed with the factor in samples of this tissue

Co-expressed genes (300):
POGLUT2, ZFTA, TCF7L2, NUMBL, MFAP4, ZNF362, KBTBD7, C15orf62, PLAG1, GPX8, LAPTM4A, TMEM100, TMEM185A, PCDHB15, GOLPH3, CASTOR1, NID1, HEMK2, RP4-816N1.8, CTDSP2, ZCCHC24, COL1A1, RAMP1, OS9, FOXD4L4,
FSTL1, PLEKHA1, SUSD6, CTBP2, SIX1, MSL1, HS6ST1, ATXN7L3B, SLC25A36P1, PKDREJ, SLC38A4, TM2D3, PRDM2, ZBED3, IGF1R, LMBRD1, HSD17B1P1, SLC2A9, SEMA6C, ACRBP, IL11RA, DKKL1, OMD, MPHOSPH8, TRMT13,
SIX4, ZNF607, IL3RA, CD81, EML5, FAN1, THRB, FKBP7, CNR1, CMTM3, UBFD1, FMOD, SGCE, DBT, MYLK4, HR, RCBTB2, UBE2H, ZNF204P, UTP14C, NPNT, PCDHGA3, DKK2, RP11-213G2.3, HTRA1,
FBXL7, ZNF302, CUEDC1, IHH, FRG1EP, COL21A1, PILRA, AHDC1, MARVELD1, WIPF1, ZNF30, PDPK1, BRD3, ZNF582, WBP1L, PRDM11, RBMXP4, SUFU, PCDHB5, MKX, NDFIP1, TMEM184C, ATP5PBP5, BIVM, STON1,
LRRC56, MN1, CHPT1, PVRIG, LRRC37A17P, PPIC, B3GNT8, ADGRL1, PHF2, COL3A1, PKDCC, ACTRT3, PDE4A, PPAN-P2RY11, ELF1, FAM8A1, SLC35E2B, RBMS1, ADARB1, MTSS2, AMZ2P1, FAM220A, ZSCAN21, GSTA4, EFCAB10,
PABIR1, TIMP2, SLC2A10, TAS2R5, ZNF420, DESI2, EIF4A2, LTBP4, IFNGR1, CCDC174, ZNF319, PRSS35, ZNF547, NIPAL2, BTRC, HEATR5A, VCPKMT, LSM14A, MAP2K5, TFAP2E, FLRT3, FOXD4L5, CD164, OCLM, JDP2,
BMP1, FGF17, CDSN, LSMEM1, PIWIL4, ZNF503, AC087163.2, UBQLN2, TMEM167B, LAMB2, INHCAP, LRRC8D, ATP6AP2, RNF150, TNS2, GTF2I, DRD1, WASL, ANKRD13B, SLC35A1, PLIN1, FOXN3, RP11-795F19.5, FCF1P2, GUCY1A1,
ZIC4, SMPDL3A, RARA, TRO, TSSK4, SPATA31F1, ECM2, LGR5, SIAH2, TSC22D3, RP11-697E2.10, STIMATE, FBXW11P1, NDUFA3P1, PCDHB18P, RP11-1134I14.6, MOSMO, SLC30A5, IFNAR1, NFE2L2, TTC17, PSAT1, SEMA3B, TRIQK, LEPROT,
HSPG2, ZNF540, MARCHF6, S100P, PHETA2, RP11-517P14.7, JAZF1, RFTN1, OR7E12P, ZFP36L2, PLD3, HMG20A, ALDH1L2, C6orf89, N4BP1, APP, CTA-253N17.1, CREBBP, THRA, RNF112, CCR7, PTH1R, GPRASP1, VAMP4, BCL9L,
FXYD1, GLI3, ARHGAP23, ZFAND3, ERP44, MGP, GORAB, WLS, CCDC121, KAZN, TRIL, TNFRSF1A, OR13E1P, TIAL1, OBP2A, SLC38A1, HGSNAT, RP11-106M3.2, RP11-420L9.2, PGBD4P3, SLC9D1, FMO4, UBTD2, SSPOP, TIA1,
FNBP1L, DPY19L4, PCDHB4, AC074141.1, CNOT12, RP4-725G10.3, COX4I1P2, EIF4G3, PCMTD2, EFCAB14, ABCC5, VPS26B, ADAMTS10, XPNPEP2, BGN, SAP30L, BCORL1, YTHDF1, ATF7, MAML1, UBQLNL, ZHX2, ZNF154, MSANTD2, EPPIN-WFDC6,
VEZF1, SAXO4, CACFD1, ARHGEF33, COL8A1, ZBTB26, PIK3C2B, ARL6IP5, SGCB, FBLN5, RP11-310H4.6, PTPRA, GTF2IP4, HDAC7, INS-IGF2, SPRY1, ZDHHC14, RNF146, COL16A1, SLC27A3, NPR2, CCDC146, ZNF764, PEX11B, AOC2
